Organism: Macaca mulatta
Source: Gene Ontology annotations
Aspect: biological process
Evidence codes: IBA biological aspect of ancestor; IEA electronic annotation; ISS sequence or structural similarity

Genes annotated directly (1):
- NPSR1 (neuropeptide S receptor 1): involved in, IEA; ISS

Genes annotated directly: involved in, IBA; IEA (20):
- A0A5F7ZV16
- AGRP (agouti related neuropeptide)
- F7GAL1
- GRP (gastrin releasing peptide)
- HCRTR1 (hypocretin receptor 1)
- HCRTR2 (hypocretin receptor 2)
- MCHR1 (melanin concentrating hormone receptor 1)
- NMU (neuromedin U)
- NMUR1 (neuromedin U receptor 1)
- NMUR2 (neuromedin U receptor 2)
- NPFFR2 (neuropeptide FF receptor 2)
- NPPA (natriuretic peptide A)
- NPY5R (neuropeptide Y receptor Y5)
- NTS (neurotensin)
- NTSR1 (neurotensin receptor 1)
- NTSR2 (neurotensin receptor 2)
- OPRM1 (opioid receptor mu 1)
- PDYN (prodynorphin)
- PNOC (prepronociceptin)
- QRFP (pyroglutamylated RFamide peptide)

Genes annotated directly: involved in, IEA (26):
PTH2, GLRB, NPS, GLRA2, RELA, A0A5F7Z834, NPFFR1, GNAQ, GPR37, PROKR1, QRFPR, RAPGEF2, TACR1, GPR139, PROKR2, SORL1, GLRA1, TACR3, BRS3, GRPR, HCRT, GPR83, NMBR, GNAI1, SCG5,
GPR143

Genes annotated directly: involved in, IBA (34):
GALR1, PRLHR, PTGDR2, LTB4R, A0A5F8AGU4, PYY, CYSLTR2, CCKBR, NPY4R, CMKLR2, MCHR2, UTS2R, KISS1R, CYSLTR1, UCN, LTB4R2, CRH, NPY2R, SSTR4, NPBWR1, GAL, SSTR5, RXFP4, GPR84, NPY,
OPRL1, NPPB, RXFP3, SSTR2, PPY, SSTR1, OPRK1, SSTR3, GPR149

Genes annotated directly: involved in, IEA; IBA (4):
PENK, NMB, NPVF, NPY1R

Further genes annotated to more specific terms (2):
- GALR3 (galanin receptor 3)
- GALR2 (galanin receptor 2)

GO term: neuropeptide signaling pathway
A G protein-coupled receptor signaling pathway initiated by a neuropeptide binding to its receptor on the surface of a target cell, and ending with the regulation of a downstream cellular process.
Identifier: GO:0007218
Synonyms: neuropeptide signalling pathway
Parent terms: is a G protein-coupled receptor signaling pathway
Child terms with annotated genes: galanin-activated signaling pathway (2)
